Organism: Arabidopsis thaliana
Source: Gene Ontology annotations
Aspect: biological process
Evidence codes: IEA electronic annotation

Genes annotated directly (1):
- FASS (tonneau 2 (TON2)): involved in, IEA

GO term: regulation of dephosphorylation
Any process that modulates the frequency, rate or extent of removal of phosphate groups from a molecule.
Identifier: GO:0035303
Parent terms: is a regulation of metabolic process
Regulates: regulates dephosphorylation
